# G protein-coupled UTP receptor activity (GO:0045030)

Organism: Mus musculus
Source: miEAA, GO Annotations indirect mature

microRNAs (11):
mmu-miR-292a-5p, mmu-miR-290a-5p, mmu-miR-804, mmu-miR-10a-5p, mmu-miR-329-3p, mmu-miR-339-5p, mmu-miR-3089-5p, mmu-miR-362-3p, mmu-miR-665-3p, mmu-miR-10b-5p, mmu-miR-1195
